# histone H1-4S35 kinase activity

Organism: Mus musculus
Source: Gene Ontology annotations
Aspect: molecular function
Evidence codes: IEA electronic annotation; ISO sequence orthology; ISS sequence or structural similarity

Catalysis of the reaction: histone H1-4-serine (position 35) + ATP = histone H1-4-phosphoserine (position 35) + ADP.

Genes annotated directly (1):
- Prkaca (protein kinase, cAMP dependent, catalytic, alpha): enables, ISS; IEA; ISO

Identifier: GO:0140198
Parent terms: is a protein serine/threonine kinase activity; is a histone H1 kinase activity
